Kinase: JAK2 (Janus kinase 2)
Species: Homo sapiens
Database: PTMsigDB
Category: kinase substrate sites curated by PhosphoSitePlus

Substrates and sites (24):
- ARHGEF1 (Rho guanine nucleotide exchange factor 1): Y738
- BECN1 (beclin 1): Y333
- BRD4 (bromodomain containing 4): Y98; Y97
- CCR2 (C-C motif chemokine receptor 2): Y139
- EZH2 (enhancer of zeste 2 polycomb repressive complex 2 subunit): Y641
- GAB2 (GRB2 associated binding protein 2): Y643
- GRB2 (growth factor receptor bound protein 2): Y209; Y52; Y37; Y7
- GTF2I (general transcription factor IIi): Y248
- JAK2 (Janus kinase 2): Y570; S523; Y119
- MAP3K5 (mitogen-activated protein kinase kinase kinase 5): Y718
- MAPK1 (mitogen-activated protein kinase 1): Y187
- MAPK3 (mitogen-activated protein kinase 3): Y204
- P68431: Y41
- PAK1 (p21 (RAC1) activated kinase 1): Y285; Y153; Y201
- PDHA1 (pyruvate dehydrogenase E1 subunit alpha 1): Y301
- PDK1 (pyruvate dehydrogenase kinase 1): Y243
- PRLR (prolactin receptor): S349
- PRMT5 (protein arginine methyltransferase 5): Y307; Y304; Y297
- SOCS3 (suppressor of cytokine signaling 3): Y221; Y204
- STAP2 (signal transducing adaptor family member 2): Y250; Y22; Y322; Y310
- STAT1 (signal transducer and activator of transcription 1): Y701
- STAT3 (signal transducer and activator of transcription 3): Y705
- STAT5A (signal transducer and activator of transcription 5A): Y694
- TET2 (tet methylcytosine dioxygenase 2): Y1964; Y1939
